# Hoxb3 (homeobox B3)

Organism: Mus musculus
Source: TFLink, small- and large-scale evidence

Targets (2):
- Hoxb1 (homeobox B1)
- Nkx2-1 (NK2 homeobox 1)
